Relations of Homo sapiens MGRN1 in MSigDB transcription factor motif sets, through Pathway Commons

MGRN1 has its expression controlled by STAT5A.